# Metabolism: lipid: sphingolipid

Organism: Caenorhabditis elegans
Source: WormCat

Genes (43):
asah-1, asah-2, asm-1, asm-2, asm-3, C29E4.10, cerk-1, cgt-1, cgt-2, cgt-3, F13H10.8, F33D4.4, gba-1, gba-2, gba-3, gba-4, hpo-13, hyl-1, hyl-2, K08E4.2, lagr-1, pssy-1, pssy-2, R05D11.9, R08F11.1,
sms-1, sms-2, sms-5, sphk-1, spin-1, spin-3, spin-4, spl-1, spl-2, spl-3, sptl-1, sptl-2, sptl-3, T27F6.6, ttm-5, W02F12.2, Y37E11AM.3, ZK856.5
